acute necrotizing pancreatitis
Saccharomyces cerevisiae S288C, Alliance of Genome Resources disease annotations

An acute pancreatitis that is characterized by one or more areas of necrosis in the pancreas with varying degree of involvement of the surrounding tissues or organ systems.

Identifier: DOID:0080998
Synonyms: necrotizing pancreatitis
Parent terms: is a acute pancreatitis
Evidence codes: IEA electronic annotation

Associated genes (2):
- VPS30 (beclin 1): marker via orthology, IEA based on Becn1 (Rno)
- CAR1 (arginase): implicated via orthology, IEA based on Arg1 (Rno)
